GO term: CatSper complex
Species: Homo sapiens
Database: Gene Ontology annotations
Description: A sperm-specific voltage-gated calcium channel that controls the intracellular calcium ion concentration and, thereby, the swimming behavior of sperm. Consists of a heteromeric tetramer surrounding a calcium ion- selective pore. May also contain additional auxiliary subunits.
Identifier: GO:0036128
Synonyms: CATSPER channel; CatSper channel complex
Parent terms: is a voltage-gated calcium channel complex
Aspect: cellular component
Evidence codes: IBA biological aspect of ancestor; IEA electronic annotation; ISS sequence or structural similarity; NAS non-traceable author statement

Genes annotated directly (14):
- CATSPER1 (cation channel sperm associated 1): part of, NAS PMID:34225353; IEA; ISS; IBA
- CATSPER2 (cation channel sperm associated 2): part of, NAS PMID:34225353; IEA; ISS; IBA
- CATSPER3 (cation channel sperm associated 3): part of, NAS PMID:34225353; ISS; IBA; IEA
- CATSPER4 (cation channel sperm associated 4): part of, NAS PMID:34225353; IEA; ISS; IBA
- CATSPERB (catsper channel auxiliary subunit beta): part of, NAS PMID:34225353; IEA; ISS; IBA
- CATSPERD (catsper channel auxiliary subunit delta): part of, NAS PMID:34225353; IEA; ISS; IBA
- CATSPERE (catsper channel auxiliary subunit epsilon): part of, NAS PMID:34225353; IEA; ISS; IBA
- CATSPERG (catsper channel auxiliary subunit gamma): part of, NAS PMID:34225353; IEA; ISS; IBA
- CATSPERH (catsper channel auxiliary subunit eta): part of, NAS PMID:34225353; ISS; IEA
- CATSPERQ (catsper channel auxiliary subunit theta): part of, NAS PMID:34225353; ISS
- CATSPERT (catsper channel auxiliary subunit tau): part of, ISS
- CATSPERZ (catsper channel auxiliary subunit zeta): part of, NAS PMID:34225353; IEA; ISS; IBA
- EFCAB9 (EF-hand calcium binding domain 9): part of, NAS PMID:34225353; ISS; IEA
- HSPA2 (heat shock protein family A (Hsp70) member 2): part of, ISS; IEA
